Organism: Homo sapiens
Source: Enrichr library Rare Diseases AutoRIF ARCHS4 Predictions
Set type: genes associated with a disease
Resource: https://amp.pharm.mssm.edu/geneshot/

Genes (200):
MPEG1 NCF4 IFNGR2 ARAP1 CEBPB FERMT3 MYD88 HCK ADGRE2 MYO1G CTSH NINJ1 C3AR1 HLA-E CYTH4 ACSL1 EFHD2 NCF1C TLR8 NFAM1 KCNQ1 TBXAS1 CHST11 THEMIS2 STX11
ADORA2A ELL PTPRE ADGRE5 CYTH1 CD68 SQOR TMEM127 GPSM3 EHBP1L1 OAS2 STK40 CCRL2 RELB BCL3 CD274 MYO9B SIGLEC1 SLC15A3 WAS RHOG TNFAIP2 LITAF PTAFR RASSF5
STAT5A NPL UNC93B1 SUSD6 MX2 TAP1 NCF1 TNIP1 RPS6KA1 C5AR1 CSF2RB PILRA GMIP ARHGAP27 PARP12 TNFRSF14 IL10RA CCR5 TRIM25 HLA-DRB1 SPI1 OGFR CD14 LSP1 TNFRSF1B
GNAI2 VASP LILRA6 PRKCD RNF19B CTSZ SMAP2 HCLS1 AQP9 EMILIN2 DHX58 SH3BP1 LAP3 IFI30 MSC PARP14 GPR84 MAN2B1 CD53 MAPKAPK2 CTSB ICAM1 PLCB2 PIK3AP1 SIRPA
GPR132 WIPF1 FCGRT ELF4 ITGAX CCR1 ARRB2 SECTM1 STAT6 APOBR NCF2 FCER1G MOB3C LYN NOD2 STXBP2 CYBB LILRB1 TLR4 IL6R PPP1R18 ITGAM HLA-B PTPN6 DOCK2
CLEC4E IRF1 TOM1 PLEKHO1 PSAP SLAMF7 PIK3R5 LCP1 GRN ZC3H12A GRAMD1A LGALS9 SIGLEC9 PFKFB3 CASP4 HLA-A LILRB3 PIM3 LAPTM5 NFKBIE OSCAR LILRB4 CYBA TNFSF13 CXCL16
LCP2 TICAM1 CD4 PPM1M CLEC7A C1QC EHD1 CSF1R MGAT1 ADAM8 IL1RN CTSS AMPD3 LILRB2 ADA2 LRRC25 TLR2 RIN3 SBNO2 PARP10 IL17RA HK3 ARHGAP30 TRAF1 CASP5
PLEKHO2 NFKB1 NADK OAS1 HELZ2 VSIR PLAUR TCIRG1 SLC43A2 NCKAP1L CREG1 TYROBP FMNL1 MMP19 NCF1B VAV1 AP5B1 TYMP GBP2 IRF5 FGR AOAH NFKB2 MYO1F APOL3

Gene list: Hansen's disease
